Organism: Homo sapiens
Source: Harmonizome dataset DisGeNET Gene-Phenotype Associations
Set type: phenotype
Association: gene-phenotype associations curated from genetic association studies
Measurement: genetic association by data aggregation from genome-wide association and other genetic association studies

Genes (48):
GFAP, EGR1, RGMA, MOK, F2RL1, RAB7B, RAB7A, RPS4X, PDGFRB, GORASP1, NTF3, MMRN1, HIF1A, SYT1, RELA, MT-CO2, PIK3CG, PPARA, PIK3CB, PIK3CA, GRN, MMP9, MMP2, CXCL10, HGF,
AGER, CTSB, CCL5, PIK3CD, APP, SIRT3, CREB3L1, CCN2, NCAN, CSPG4, WNK1, STAT3, PTGS2, CCL2, LIF, UCN3, IFNB1, PTEN, FN1, AQP4, GAP43, LINGO1, TG

Gene list: Glial Scar
Link: https://www.disgenet.org/browser/0/1/0/C1262048
